# GOBP_TRANSDUCIN_MEDIATED_OPSIN_SIGNALING_PATHWAY

Organism: Homo sapiens
Source: MSigDB 2026.2.Hs, GO biological process

transducin-mediated opsin signaling pathway

Members (13):
GNAT1, GNAT2, OPN1LW, OPN1MW, OPN1MW2, OPN1MW3, OPN1SW, PDE6A, PDE6B, PDE6C, PDE6H, RGS9, RHO

Exact source: GO:0141190
